Gene list: MP_ABNORMAL_HINDBRAIN_MORPHOLOGY
Species: Mus musculus
Database: MSigDB 2026.2.Mm, Mammalian Phenotype Ontology
Description: any structural anomaly of the part of the brain developed from the posterior of the three primary brain vesicles of the embryonic neural tube from which the metencephalon and myelencephalon are derived; the metencephalon (anterior part of the embryonic hindbrain), gives rise to the cerebellum and pons while the myelencephalon (posterior portion of the embryonic hindbrain) gives rise to the medulla oblongata
Exact source: MP:0000841

Members (474):
Mapk8ip2, Gnas, Cep290, Pax6, Hivep2, Fuca1, Mecp2, Smpd1, Micu1, Zfyve26, Tdp1, Galt, Lpin2, Kl, Ireb2, Ass1, Setd5, Hsd17b7, Atf2, Abcd2, Scrib, Nr1d1, Qki, Tmem176b, Aga,
Hydin, Gli2, Marveld1, En1, Cdk5r1, Ccdc85c, Gdf7, Scube1, Adamts3, Hexb, Casp3, Prkcg, Disc1, Phyh, Dbx1, Gnptab, Sun1, Fbxo41, Col4a2, Ranbp1, Otx2, Napa, Edaradd, Pds5a, Fmr1,
Clec16a, Hand1, Gjc2, Fgfr1, Arsg, Lrp2, Inpp4a, Kat2a, Astn1, Sptssb, Thap1, Ebf2, Skor2, Btbd9, Hoxb1, Prmt8, Golga2, Dnm1, Khdrbs2, Arhgef2, Apaf1, Morc2a, Luzp1, Frs2, Clcc1,
Dyrk1a, Sox11, Taco1, Npc2, Vldlr, Pomgnt1, Chp1, Cep55, Cep41, Anapc15, Dscam, Ino80c, Cntn1, Opa1, Egfr, Ntrk2, Gli3, Bex3, Olig3, Tmem161b, Ptf1a, Ocln, Lmx1a, Scn8a, Ntn1,
4933434E20Rik, Grid2, Foxc1, Abl1, Pdyn, Pi4k2a, Dab2ip, Cul3, Idua, Npas3, Glrb, Bicd2, Dock3, Inpp5e, Ambra1, Wnt1, Eif2b5, Gmfb, Neurog2, Arsa, Zic3, Shank2, Fgfr2, Dpysl5, Kcnj6,
Fkrp, Atoh1, Wdr45, Slc9a1, Pelo, Ank3, Pax3, Ank1, Megf10, Snca, Cyfip2, Pten, Pfdn5, Nfib, Pura, Lats2, Naglu, Ss18l1, Matr3, Odad3, Cplane1, Csnk2a1, Map2, Casp2, Snx3,
Lrp6, Adam10, Pou4f1, En2, Pou1f1, Pax2, Hsd17b4, Lrp8, Prkab1, Car8, Erf, Agtpbp1, Usp14, Chmp1a, Nfia, 1600014C10Rik, Elp2, Cacna1g, Rfx4, Slc1a3, L1cam, Bax, Ankfy1, Cdk5, Tmem67,
Shh, Ctnnb1, Sptbn4, Lpo, Phox2a, Cmya5, Il1rapl1, Gabrb3, Ahi1, Ccr10, Mtcl1, Kif14, Ptch1, Itgb1, Sp8, Zfp521, Acer3, Tead1, Efcab3, Ndufa1, Cecr2, Gbx2, Cbln1, Sod2, Plcb4,
Atg4b, Fgf17, Sorcs2, Ncoa1, Pygo2, Bmi1, Atp6v0a1, Ube3a, Tpp1, Tubb2b, Ap4b1, Il17rd, B4galt2, Clcn2, Lyst, Tbata, Jakmip1, Uchl5, Herc1, Cit, Hoxb2, Manba, Map1a, Mlc1, Olig1,
Gas1, Rpgrip1l, Polb, Mast1, Akap12, Rb1, Hif1a, Dnah5, Arcn1, Cers2, Dab1, Ten1, Matcap1, Atxn2, Fgf8, Grin2c, Phyhipl, Dgkg, Gm2a, Eif4h, Erbb3, Atxn7, Trp53, Ak7, Cstb,
Bbox1, Clp1, Hoxa2, Slc12a6, Polr3gl, Stk38l, Wdr81, Sptbn2, Jam3, Enho, Hoxa1, Cacna1a, Wwox, Npc1, Vangl2, Cend1, Bhlhe22, Cers1, Sil1, Rere, Col18a1, Tubb4a, Robo2, Rogdi, Aars1,
Aff1, Tulp3, Htt, Mbp, Reln, Nrp1, Laptm4b, Neurod1, Sacs, Immt, Aifm1, Gnpat, Slc25a46, Pianp, Afg3l2, Rmdn3, Plxnb2, Calu, Mks1, Serpine2, Pafah1b1, Twnk, Plxna2, Dcc, Zfp212,
Spg11, Ap5z1, Atxn1, Pfdn1, Pomk, Zic4, Rala, Fkbp8, Vegfa, Kdm6b, Mthfr, Cntfr, Atm, Plp1, Msx2, Ndufs4, Lmnb2, Atp2b2, Msx1, Zic1, Tnik, Mycn, Mid1, Zbtb18, Acp2,
Neurod2, Canx, Rora, Atp1b2, Prkn, Kndc1, Clcf1, Trappc9, Vim, Nek1, Thrb, Trpc3, Shank3, Krt1, Apc2, Pikfyve, Smg9, Eef1a2, Stard9, Cxcl12, Ppargc1a, Bcl2, Eif2b4, Nefl, B9d2,
Sgce, Otof, Gsx2, Htra2, Hgs, Ppt1, Kdm2b, Arfgef1, Klhl1, Neurod4, Pex11b, Glb1, Gpr37l1, Cacna2d2, Kcnd3, Hspa5, H13, Prnp, Adgrg1, Phox2b, Khdrbs1, Ascl1, Psap, Ebf1, Rnf180,
Ncam1, Galc, Stub1, Zfp423, Ppt2, Crybb2, Atxn3, Zdhhc13, Srrm3, Cntnap1, Pvalb, Hgsnat, Herc2, Met, Lmx1b, Plaa, Susd4, Ugt8a, Clcn7, Tor1a, Phgdh, Dst, Rreb1, Smad1, Rap1gds1,
Ccnd2, Dner, Pax5, Lynx1, Pitpna, Atrn, Cp, Pole4, Dennd1a, Adamts4, Gmppa, Sumf1, Otx1, Chd7, Foxb1, Prex2, Lemd2, Pex2, Acbd5, Slc9a6, Pnkp, Foxi1, Ip6k3, Akt3, Scyl1,
Pak1ip1, Epm2a, Atp7a, Rpl27a, Cadps2, Ctnnal1, Myh10, Ctnna2, Tubg1, Park7, Camk4, Ube4b, Nipbl, Psph, Vac14, Map1b, Kif2a, Slc25a1, Sema4c, Nrcam, Fign, Als2, Cxcr4, Suz12, Inpp5a,
Cln3, Smad9, Trim2, Patz1, Foxp2, Magee2, Coq8a, Sparcl1, Sh3pxd2a, Bdnf, Nmnat2, Thra, Fubp1, Svbp, Fa2h, Uchl1, Rps7, Lgi1, Pdzd8, Unc5c, Cdkn2c, Bcl2l2, Myo5a, Fzd4
